Organism: Caenorhabditis elegans
Source: Gene Ontology annotations
Aspect: biological process
Evidence codes: IBA biological aspect of ancestor

Genes annotated directly (2):
- exos-2 (Exosome complex component RRP4 homolog): involved in, IBA
- exos-3 (Exosome complex component RRP40): involved in, IBA

Further genes annotated to more specific terms (1):
crn-3

GO term: CUT catabolic process
The chemical reactions and pathways resulting in the breakdown of cryptic unstable transcripts (CUTs).
Identifier: GO:0071034
Synonyms: cryptic unstable transcript catabolic process
Parent terms: is a RNA catabolic process
Child terms with annotated genes: nuclear polyadenylation-dependent CUT catabolic process (1)
